Organism: Homo sapiens
Source: Enrichr library lncHUB lncRNA Co-Expression
Set type: genes whose expression correlates most with the named gene across public RNA-seq samples
Resource: https://amp.pharm.mssm.edu/lnchub/

Genes (100):
ADGRL3, CADM2, RFTN2, PCYT1B, LSAMP, GRIA3, VXN, GPM6B, RFX4, CRB1, PCDHGA5, ALDOC, FAM168A, GAREM2, CDH20, RND2, FMN2, PCDHGA8, GALNT13, NLGN3, MTSS2, OLIG1, PCDHGA3, CACNG7, TRIM9,
NRXN2, PCDHGB1, GRIK4, RASSF2, DCLK2, HEPACAM, PCDHGA6, QKI, MMD2, APC2, ADGRB3, PCDHGA2, SNN, TMOD2, HEPN1, MLC1, GRID2, SALL2, PCDHGA10, SCD5, DNER, DENND5A, PCDHGA12, PURG, PCDHGC3,
CSPG5, FEZ1, PCDHGC5, PPP2R2B, PCDHGA1, PCDHGA11, POU3F4, PCDHGB3, AMER2, PCDHGA9, PCDHGB7, ZDHHC22, MIR9-1HG, LRRTM3, PCDHGB2, ADAM22, PCDHGB4, CDH10, PCDHGB6, APC, ASTN1, NLGN2, PCDHGB5, NRXN1, APBA2,
PCDHGA4, PHYHIPL, BAALC, GPM6A, PCDHGC4, KCNJ10, DNAJC18, SLITRK2, CLASP2, OLIG2, SLC1A3, PCDHGA7, NCAM1, DSCAM, CTNND2, ATAT1, FAM181B, ASIC1, BCAN, ATP1B2, GRIA4, SYT11, ADCYAP1R1, PEA15, MAP2

Gene set: LINC00461
